phospholipid-translocating ATPase activity (GO:0004012)
Caenorhabditis elegans, WormEnrichr library Coexpression Predicted GO Molecular Function 2018

Set type: genes predicted for the term from their co-expression with genes already linked to it

Genes (103):
unc-11, asp-6, pmt-1, trak-1, marc-6, K02F3.2, cpna-1, mrp-1, cyld-1, daf-2, hmit-1.3, ubc-8, scpl-1, hgap-2, cyp-33C7, tps-1, ipla-1, psme-4, unc-16, hipr-1, abt-2, kcc-2, F54D1.6, rme-1, vhp-1,
cca-1, ubr-1, tax-6, clp-4, plc-1, nkb-1, ace-2, nex-3, best-15, Y92H12A.2, D2030.2, catp-1, itr-1, nhl-2, tbc-14, endu-1, gon-2, Y32F6A.5, pgp-11, ketn-1, kdin-1, let-23, F46F11.1, fat-3, B0303.11,
pept-3, prdh-1, camt-1, bre-3, fat-2, spl-3, dkf-2, sma-10, mop-25.1, Y54E2A.4, fbxl-1, dlk-1, pept-2, ccch-1, klp-4, gem-1, ztf-17, obr-1, ipgm-1, hpo-11, cest-26, mgl-2, mrp-2, pitr-1, prk-1,
alh-8, aco-2, twk-1, pezo-1, tat-2, nhx-8, eat-6, glna-1, swt-1, lip-1, saeg-1, azin-1, smg-1, Y70G10A.3, avr-15, pde-4, nte-1, cyp-33C3, alx-1, Y47G6A.5, unc-116, fshr-1, vps-54, tag-77, ipla-2,
tom-1, F21D12.3, mca-3
